microRNA set: GIPC2
Species: Homo sapiens
Database: miEAA, miRTarBase mature

microRNAs (1):
hsa-miR-335-5p
